Organism: Mus musculus
Source: miEAA, NPInter mature

microRNAs (2):
mmu-miR-1224-5p mmu-miR-127-3p

microRNA set: Ppfia4
